E2F4 (E2F transcription factor 4)
Homo sapiens, ChEA3 tissue library, endocrine glands

Content: genes co-expressed with the factor in samples of this tissue

Co-expressed genes (300):
CSPG4P5 ADRB3 RP11-697N18.3 RNASE4 CCPG1 TUBA3E VPS11 DDN RPSAP41 CAPN3 PFN1P6 RP1-172N19.1 ADAM7 C16orf82 CXorf51B ANKRD62P1 RP5-937E21.8 CYP4F25P BP-2171C21.2 RP11-794P6.2 RP11-402G3.3 PPP1R2B DEFB109D SLC25A24P1 BMS1P3
RP11-551L14.8 CTD-2547E10.6 RP11-322N21.2 RP11-23J9.6 AC096579.13 CALML3 RP11-369J21.13 RP11-382B18.5 RNY4P13 RP11-303G3.6 NBPF5P XXBAC-BPG32J3.20 XX-FW81066F1.2 ZNF705A MRPL35P3 PPP1R2 FAM236A PARP4P3 DEFB109B CCDC179 UGT2B17 TDH DEFB109A RP11-403I13.4 SAA2-SAA4
RP5-905H7.10 RP11-55J15.2 ENPP7P4 RNF2P1 TRBV27 KIZ RP11-84A14.6 ZNF705EP TSSK1B RP3-465N24.5 MICE TEX21P RP11-495P10.10 PPP1R2P1 HSFY2 PTCHD3P1 AC010547.9 RP11-402G3.5 BMS1P21 RP11-73B2.6 LA16C-306E5.2 TUBA3C AC098826.5 ALX3 CATSPERZ
RP11-343C2.7 TP53TG3 RPS21P4 PGBD4P3 HCG27 IFITM4P RP11-249L12.1 RNASE11 RPL23AP1 CLDN34 STRIP1 H3-4 ENPP7P3 RP11-23J9.7 RP11-96L14.8 KLRA1P PRSS51 MT1X IFNG RP11-266K4.1 MMP12 CTD-2313N18.7 TRGV2 OR2C3 GREP1
RP11-50E11.2 ANOS2P RP11-392E22.5 MIPEPP3 ACOT6 REP15 RP11-322E11.6 AC090958.5 PRB3 CFAP99 ANTXRL KIAA0040 RP11-141C7.5 RP11-104H15.12 SYNM TRGV3 CDR1 ZCCHC18 ULK4P1 RP11-213G2.1 ENPP7P1 CTD-2285G11.1 CD99P1 SCAMP1 ZBTB32
TEX12 PCBP2 RP11-262H14.11 CH17-472G23.1 PPP1R2P2 RP11-204M4.2 ZNF267 RP11-903H12.5 DES AC027682.1 GUCY2C RP11-141C7.2 AC023908.1 CDIPTOSP BMS1P4 ADAM5 MCHR2 RP11-645C24.4 LMAN1L LDC1P RP11-611O2.3 CST13P RP11-403F21.4 AC018804.6 RNASE2
OFD1P6Y RP11-368M16.7 OR10R2 GS1-259H13.13 FXYD6-FXYD2 ANKRD18DP RP11-508N22.9 OR6E1P CLEC12B LY6L SMURF2P1 ANTXRLP1 RP11-206L10.8 HAPSTR1 AC005779.2 TTC4P1 BMS1P7 PDXDC2P RP11-27I1.4 TUBA3D SPINK7 RP11-702H23.2 ZNF512 AC009120.3 DEFB131A
TTC36 RP11-146B14.1 TRPC5OS CFAP47 OR10R3P ERLEC1P1 IL21 DCAF8L2 ULK4P2 MBL1P PLGLB2 RP11-451G4.2 IDI2 AC213203.1 NBPF4 MED28P7 SRP54-AS1 AC092835.2 AC007875.2 RPSAP65 RP11-123K3.4 COCH RP11-131M6.1 AL450992.6 PFN1P4
AGAP5 RP11-403P17.5 RP4-777O23.3 ATXN3L RP11-746M1.2 RP11-248C1.3 ADGRG3 RBMY1A1 TMEM202 AC131097.4 FRG2KP DPYS LILRA3 ST7 VXN TSSK2 AGAP10P PDZK1P1 RP11-15B24.3 POLDIP2 AC007272.3 ATE1OSP RP11-236F9.2 MYH1 H3P4
MAL2 PFN1P3 RP11-506K19.1 XXBAC-BPG181B23.6 C5orf67 ALG1L2 AC243790.1 RP11-407P15.1 UCHL3 RP11-157L3.6 KRT89P PRM2 ANG DNAJB8 MRPS31P4 CXorf49 CXorf49B ADAD2 HMGB1P35 SPEM1 GLUD1P2 CH17-478G19.2 MGAM2 MT1DP GRIP2
CALHM6 CDRT15 CSPG4P10 RP11-295P9.13 ZNF518A RP11-119D9.4 PARGP1 KCNJ10 RP11-100G15.10 RP13-210D15.4 CDK3 IGHE CASP8AP2 CMTM2 C1QTNF9 C1QTNF9B RP11-77K12.5 CTD-2666L21.1 AP003419.11 RP11-1223D19.2 CTD-2134P3.2 BP-2189O9.2 SERTM2 LBX1 PRIM2
RP11-419C5.2 ACSM5P1 RP11-408E5.4 STAC3 OR7E101P RP11-1223D19.1 RP11-553K23.2 IGKJ2 SEC22B AP005242.1 IQCF5 RBBP4P2 SCN3A GS1-600G8.4 ESRRAP2 SORD2P SUGT1 RP11-885B4.2 OR6F1 PGAM2 MRPL36 GLUD1P6 FAM90A26 RP11-104G3.2 ACTN3
